RCBTB1
Homo sapiens, miEAA, miRTarBase mature

microRNAs (22):
- hsa-miR-1285-5p
- hsa-miR-136-5p
- hsa-miR-21-3p
- hsa-miR-2355-5p
- hsa-miR-26a-5p
- hsa-miR-26b-5p
- hsa-miR-3127-3p
- hsa-miR-328-3p
- hsa-miR-342-3p
- hsa-miR-3691-3p
- hsa-miR-452-3p
- hsa-miR-4768-3p
- hsa-miR-5189-3p
- hsa-miR-5192
- hsa-miR-539-5p
- hsa-miR-665
- hsa-miR-6756-3p
- hsa-miR-6793-3p
- hsa-miR-6826-3p
- hsa-miR-6831-3p
- hsa-miR-6840-3p
- hsa-miR-6882-3p
